DNA recombinase disassembly
Sus scrofa, Gene Ontology annotations

The disaggregation of a DNA recombinase complex into its constituent strand exchange proteins (recombinases).

Identifier: GO:1990986
Parent terms: is a protein-DNA complex disassembly
Aspect: biological process
Evidence codes: IEA electronic annotation

Genes annotated directly (2):
- FIGNL1 (fidgetin like 1): involved in, IEA
- FIRRM (FIGNL1 interacting regulator of recombination and mitosis): involved in, IEA
